GO term: mating type determination
Species: Candida albicans SC5314
Database: Gene Ontology annotations
Description: Any process that establishes and transmits the specification of mating type upon an individual. Mating types are the equivalent in microorganisms of the sexes in higher organisms.
Identifier: GO:0007531
Parent terms: is a sex determination
Child terms with annotated genes: regulation of mating-type specific transcription, DNA-templated (2); mating type switching (14)
Aspect: biological process
Evidence codes: IGI genetic interaction; IMP mutant phenotype

Genes annotated directly (4):
- MTLA1 (Mtla1p): acts upstream of or within, IGI with CGD:CAL0006612, CGD:CAL0006611 PMID:10894780
- MTLA2 (Mtla2p): acts upstream of or within, IMP PMID:16087738
- MTLALPHA1: acts upstream of or within, IGI with CGD:CAL0006612, CGD:CAL0003187 PMID:10894780
- MTLALPHA2: acts upstream of or within, IGI with CGD:CAL0003187, CGD:CAL0006611 PMID:10894780

Further genes annotated to more specific terms (14):
- BRG1 (GATA-type transcription factor BRG1)
- CAALFM_C105800CA (uncharacterized protein)
- MSH2 (mismatch repair ATPase)
- MSH3 (mismatch repair protein)
- POL1 (DNA-directed DNA polymerase alpha catalytic subunit)
- RAD1 (ssDNA endodeoxyribonuclease)
- RAD10 (Rad10p)
- RAD50 (MRX complex DNA-binding subunit)
- RAD51 (recombinase)
- RAD52 (recombinase)
- RFX2 (Rfx2p)
- SFL2 (Sfl2p)
- UME6 (Zn(II)2Cys6 transcription factor UME6)
- YBL053 (Ybl053p)
